Organism: Homo sapiens
Source: Harmonizome dataset Tabula Sapiens Gene-Cell Associations
Set type: cell type
Association: gene-cell type associations by differential expression of gene across cell types
Measurement: gene expression by RNA-seq

Genes (100):
TRIM58 HBA2 HBQ1 SLC4A1 HBA1 SNCA HEMGN SLC25A37 TMCC2 PAGE2B ALAS2 RHCE GYPB GMPR RUNDC3A TSPO2 BPGM PRPS2 PHOSPHO1 SLC25A39 AHSP TPM1 RHAG HACD1 CA1
NEFH STRADB ENPP3 CSTB MYL4 BAMBI MMP15 APOC1 CR1L SLC25A4 KLF1 LAPTM4B CRYZ ACP5 GSTM3 HBG2 CRYAB AKR1B1 PDZK1IP1 TGM4 EMC10 ABCG2 TFR2 FADS2 CMBL
S100P NKX3-1 TMOD1 GCHFR C1QB FDX1 RNF152 MSMB KCNH2 SMIM24 DUOX1 CA2 TMEM158 MDH1 SPTB KRT4 KRT13 SC5D TESC CTSV CYP4F8 GLRX5 MFSD2B PCDH7 EIF1AY
PDLIM5 S100A2 UPK3A BDH2 SMIM1 RBM38 KLK2 OSBP2 FTL DECR2 GDF15 MT1G KRT1 MFSD2A HSD17B6 APOE ARHGAP42 C1QA SLC16A1 SUCLG1 AZGP1 SCGB3A1 S100A8 NT5M SERPINA1

Gene list: Prostate-erythroid progenitor
erythroid progenitor from prostate associated with CL_0000038 (Tabula Sapiens)
